HP_ABNORMAL_PROTEIN_O_LINKED_GLYCOSYLATION
Homo sapiens, MSigDB 2026.2.Hs, Human Phenotype Ontology

Abnormal protein O-linked glycosylation. An anomaly of protein O-linked glycosylation, i.e., of the process in which a carbohydrate or carbohydrate derivative unit is added to a protein via the hydroxyl group of a serine or threonine residue. [https://orcid.org/0000-0002-0736-9199]

Exact source: HP:0012358

Members (8):
COG4 DPM2 GALNT2 DPM3 ATP6AP1 SLC35A2 SLC37A4 VMA12
